B4GALT1
Homo sapiens, Harmonizome dataset Pathway Commons Protein-Protein Interactions

UDP-Gal:betaGlcNAc beta 1,4- galactosyltransferase, polypeptide 1. This gene is one of seven beta-1,4-galactosyltransferase (beta4GalT) genes. They encode type II membrane-bound glycoproteins that appear to have exclusive specificity for the donor substrate UDP-galactose; all transfer galactose in a beta1,4 linkage to similar acceptor sugars: GlcNAc, Glc, and Xyl. Each beta4GalT has a distinct function in the biosynthesis of different glycoconjugates and saccharide structures. As type II membrane proteins, they have an N-terminal hydrophobic signal sequence that directs the protein to the Golgi apparatus and which then remains uncleaved to function as a transmembrane anchor. By sequence similarity, the beta4GalTs form four groups: beta4GalT1 and beta4GalT2, beta4GalT3 and beta4GalT4, beta4GalT5 and beta4GalT6, and beta4GalT7. This gene is unique among the beta4GalT genes because it encodes an enzyme that participates both in glycoconjugate and lactose biosynthesis. For the first activity, the enzyme adds galactose to N-acetylglucosamine residues that are either monosaccharides or the nonreducing ends of glycoprotein carbohydrate chains. The second activity is restricted to lactating mammary tissues where the enzyme forms a heterodimer with alpha-lactalbumin to catalyze UDP-galactose + D-glucose <=> UDP + lactose. The two enzymatic forms result from alternate transcription initiation sites and post-translational processing. Two transcripts, which differ only at the 5' end, with approximate lengths of 4.1 kb and 3.9 kb encode the same protein. The longer transcript encodes the type II membrane-bound, trans-Golgi resident protein involved in glycoconjugate biosynthesis. The shorter transcript encodes a protein which is cleaved to form the soluble lactose synthase. [provided by RefSeq, Jul 2008] (NCBI Entrez Gene Database, 2683)

Link: http://www.ncbi.nlm.nih.gov/gene/2683
Set type: interacting protein
Association: protein-protein associations from low-throughput or high-throughput protein-protein interaction data
Measurement: association by data aggregation

Genes (20):
- TUBB (tubulin beta class I)
- NOTCH1 (notch receptor 1)
- JUP (junction plakoglobin)
- FMOD (fibromodulin)
- NOTCH2 (notch receptor 2)
- NOTCH4 (notch receptor 4)
- TUBA1A (tubulin alpha 1a)
- ELAVL1 (ELAV like RNA binding protein 1)
- LALBA (lactalbumin alpha)
- TUBA4A (tubulin alpha 4a)
- ACAN (aggrecan)
- NOTCH3 (notch receptor 3)
- PRELP (proline and arginine rich end leucine rich repeat protein)
- LUM (lumican)
- KERA (keratocan)
- OMD (osteomodulin)
- OGN (osteoglycin)
- TFRC (transferrin receptor)
- CDK11A (cyclin dependent kinase 11A)
- UBC (ubiquitin C)
